Transcription factor: Arntl (basic helix-loop-helix ARNT like 1) (part 3 of 4)
Species: Mus musculus
Database: TFLink, small- and large-scale evidence

Targets, continued:
Mms19, Mmut, Mn1, Mnat1, Mnd1, Mnmip1, Mns1, Mnt, Moap1, Mob1a, Mob1b, Mob3a, Mob3c, Mob4, Mocos, Mocs1, Mocs2, Mocs3, Mogat1, Mogat2, Mogs, Mok, Mon1a, Mon1b, Mon2,
Morc2a, Morc2b, Morc3, Morf4l1, Morf4l2, Morn1, Morn2, Morn4, Morn5, Mosmo, Mospd2, Mospd3, Mov10, Mov10l1, Mpc1, Mpc2, Mpdu1, Mpg, Mphosph10, Mphosph6, Mphosph8, Mphosph9, Mpi, Mplkip, Mpnd,
Mpo, Mpp2, Mpp3, Mpp4, Mpp7, Mpped1, Mpped2, Mprip, Mpst, Mpv17, Mpv17l, Mpv17l2, Mpz, Mpzl1, Mpzl2, Mpzl3, Mras, Mre11a, Mreg, Mrfap1, Mrgbp, Mri1, Mrm1, Mrm2, Mrnip,
Mro, Mroh1, Mroh2a, Mroh8, Mrpl1, Mrpl11, Mrpl12, Mrpl13, Mrpl14, Mrpl15, Mrpl16, Mrpl17, Mrpl18, Mrpl19, Mrpl2, Mrpl20, Mrpl21, Mrpl23, Mrpl24, Mrpl27, Mrpl28, Mrpl3, Mrpl30, Mrpl32, Mrpl33,
Mrpl34, Mrpl35, Mrpl36, Mrpl37, Mrpl39, Mrpl4, Mrpl40, Mrpl41, Mrpl42, Mrpl43, Mrpl44, Mrpl45, Mrpl47, Mrpl48, Mrpl49, Mrpl50, Mrpl51, Mrpl52, Mrpl53, Mrpl54, Mrpl55, Mrpl57, Mrpl58, Mrpl9, Mrps10,
Mrps12, Mrps14, Mrps16, Mrps17, Mrps18a, Mrps18b, Mrps18c, Mrps2, Mrps21, Mrps23, Mrps24, Mrps25, Mrps26, Mrps27, Mrps28, Mrps30, Mrps31, Mrps33, Mrps34, Mrps35, Mrps5, Mrps6, Mrps7, Mrps9, Mrrf,
Mrs2, Mrtfa, Mrtfb, Mrto4, Ms4a20, Ms4a4c, Ms4a7, Msantd2, Msh2, Msh3, Msh5, Msh6, Msi2, Msl1, Msl2, Msl3, Msl3l2, Msmo1, Msrb1, Msrb2, Msrb3, Mst1, Mst1r, Msto1, Msx1,
Msx3, Mt-Cyb, Mt1, Mt2, Mta1, Mta2, Mta3, Mtap, Mtarc1, Mtarc2, Mtbp, Mtch1, Mtch2, Mtcl1, Mtco1, Mtco2, Mtcp1, Mtdh, Mterf2, Mterf3, Mterf4, Mtf1, Mtf2, Mtfmt, Mtfp1,
Mtfr1, Mtfr1l, Mtfr2, Mtg1, Mtg2, Mthfd1, Mthfd1l, Mthfd2l, Mthfr, Mthfs, Mthfsd, Mtif3, Mtm1, Mtmr1, Mtmr10, Mtmr12, Mtmr14, Mtmr2, Mtmr3, Mtmr4, Mtmr6, Mtmr7, Mtmr9, Mtnap1, Mtnd1,
Mtnd2, Mtnd3, Mtnd4, Mtnd4l, Mtnd5, Mtnd6, Mtnr1a, Mto1, Mtor, Mtpap, Mtr, Mtres1, Mtrex, Mtrf1l, Mtrr, Mtss1, Mtss2, Mttp, Mturn, Mtus1, Mtus2, Mtx1, Mtx2, Mtx3, Muc1,
Muc2, Mul1, Mus81, Mutyh, Mvb12a, Mvb12b, Mvd, Mvk, Mvp, Mx1, Mx2, Mxd1, Mxd3, Mxd4, Mxi1, Mxra8, Myadm, Mybbp1a, Mybl2, Mybpc1, Mybphl, Myc, Mycbp, Mycbp2, Mycl,
Myd88, Mydgf, Myef2, Myg1, Myh10, Myh14, Myh4, Myh8, Myh9, Myl12a, Myl12b, Myl4, Myl6, Myl6b, Mylip, Mylk, Mynn, Myo10, Myo15b, Myo18a, Myo19, Myo1b, Myo1c, Myo1d, Myo1e,
Myo1f, Myo1h, Myo3a, Myo5a, Myo5b, Myo6, Myo7a, Myo9a, Myo9b, Myof, Myom2, Myorg, Mypop, Myrf, Myrip, Mysm1, Myt1l, Myzap, Mzf1, Mzt1, Mzt2, N4bp1, N4bp2, N4bp2l1, N4bp2l2,
N4bp3, Naa10, Naa12, Naa15, Naa20, Naa25, Naa30, Naa35, Naa38, Naa40, Naa50, Naa60, Naa80, Naaa, Nab1, Nab2, Nabp1, Nabp2, Nacc1, Nacc2, Nadk, Nadk2, Nadsyn1, Nae1, Naf1,
Naga, Nagk, Naglu, Nagpa, Nags, Nampt, Nanp, Nap1l4, Napa, Napb, Napepld, Napg, Naprt, Narf, Nars1, Nars2, Nasp, Nat10, Nat8, Nat8f1, Nat8f2, Nat8f3, Nat8f4, Nat8f5, Nat9,
Natd1, Nav1, Nav2, Nav3, Naxd, Naxe, Nbdy, Nbea, Nbeal1, Nbeal2, Nbl1, Nbn, Nbr1, Ncald, Ncam1, Ncapd2, Ncapg, Ncapg2, Ncaph, Ncbp1, Ncbp2, Ncbp2as2, Ncbp3, Ncdn, Nceh1,
Ncf1, Ncf4, Nck1, Nck2, Nckap1, Nckap1l, Nckap5, Nckap5l, Nckipsd, Ncln, Ncoa2, Ncoa4, Ncoa5, Ncoa6, Ncor2, Ncs1, Ncstn, Ndc1, Ndc80, Nde1, Ndel1, Ndfip1, Ndfip2, Ndn, Ndnf,
Ndor1, Ndrg1, Ndrg3, Ndufa1, Ndufa10, Ndufa11, Ndufa12, Ndufa13, Ndufa2, Ndufa5, Ndufa6, Ndufa7, Ndufa9, Ndufab1, Ndufaf1, Ndufaf2, Ndufaf3, Ndufaf4, Ndufaf5, Ndufaf6, Ndufaf7, Ndufaf8, Ndufb10, Ndufb11, Ndufb2,
Ndufb3, Ndufb4, Ndufb5, Ndufb6, Ndufb7, Ndufb8, Ndufc1, Ndufc2, Ndufs1, Ndufs2, Ndufs3, Ndufs4, Ndufs6, Ndufs7, Ndufs8, Ndufv1, Ndufv2, Ndufv3, Nebl, Necab1, Necab2, Necab3, Necap1, Necap2, Nectin1,
Nectin2, Nectin3, Nectin4, Nedd1, Nedd4, Nedd4l, Nedd8, Nedd9, Nefh, Negr1, Neil1, Neil2, Neil3, Nek1, Nek11, Nek2, Nek3, Nek4, Nek6, Nek7, Nek8, Nek9, Nelfa, Nelfb, Nelfcd,
Nelfe, Nemf, Nemp1, Nemp2, Net1, Neto1, Neu1, Neu2, Neu3, Neurl1a, Neurl1b, Neurl2, Neurl3, Neurl4, Neurod4, Nf2, Nfasc, Nfat5, Nfatc2ip, Nfatc3, Nfe2l1, Nfe2l2, Nfe2l3, Nfia, Nfib,
Nfic, Nfil3, Nfix, Nfkb1, Nfkb2, Nfkbia, Nfkbib, Nfkbid, Nfkbil1, Nfkbiz, Nfrkb, Nfs1, Nfu1, Nfx1, Nfxl1, Nfya, Nfyb, Nfyc, Ngdn, Ngef, Ngf, Nherf1, Nhlrc1, Nhlrc3, Nhp2,
Nhs, Nhsl1, Niban1, Niban2, Nicn1, Nicol1, Nid2, Nif3l1, Nifk, Nim1k, Nin, Ninj1, Ninl, Nip7, Nipa2, Nipal3, Nipbl, Nipsnap1, Nipsnap2, Nipsnap3a, Nipsnap3b, Nisch, Nit1, Nit2, Nkain1,
Nkain2, Nkapd1, Nkapl, Nkiras1, Nkiras2, Nkrf, Nktr, Nle1, Nlgn2, Nlk, Nln, Nlrp12, Nlrx1, Nmbr, Nmd3, Nme1, Nme2, Nme3, Nme4, Nme6, Nmi, Nmnat1, Nmnat3, Nmral1, Nmrk1,
Nmt1, Nmt2, Nmu, Nnmt, Nnt, Noa1, Noazfp, Nob1, Noc2l, Noc3l, Noc4l, Noct, Nod1, Nol10, Nol11, Nol12, Nol3, Nol4l, Nol6, Nol7, Nol8, Nol9, Nolc1, Nono, Nop10,
Nop14, Nop16, Nop2, Nop53, Nop56, Nop58, Nop9, Nopchap1, Nos1ap, Nosip, Nostrin, Notch1, Notch4, Notum, Nox4, Noxo1, Npas2, Npat, Npc1, Npc2, Npcd, Npdc1, Npepl1, Npepps, Npffr1,
Npffr2, Nphp3, Nphp4, Npl, Nploc4, Npm1, Npm3, Npnt, Nppb, Nppc, Npr1, Npr2, Npr3, Nprl2, Nprl3, Nptn, Nptx2, Nqo1, Nqo2, Nr0b2, Nr1d1, Nr1d2, Nr1h2, Nr1h3, Nr1h4,
Nr1i2, Nr2c1, Nr2c2, Nr2c2ap, Nr2f2, Nr2f6, Nr3c2, Nr4a1, Nr4a2, Nr4a3, Nr5a2, Nr6a1, Nradd, Nras, Nrbf2, Nrbp1, Nrdc, Nrde2, Nrep, Nrf1, Nrg4, Nrip1, Nrip2, Nrm, Nrn1,
Nrp1, Nrp2, Nrros, Nrsn1, Nrtn, Nrxn1, Nrxn2, Nrxn3, Nsa2, Nsd2, Nsd3, Nsdhl, Nsf, Nsfl1c, Nsg2, Nsl1, Nsmaf, Nsmce1, Nsmce2, Nsmce3, Nsmce4a, Nsmf, Nsrp1, Nsun2, Nsun3,
Nsun4, Nsun5, Nsun6, Nsun7, Nt5c, Nt5c1a, Nt5c2, Nt5c3, Nt5c3b, Nt5dc3, Nt5e, Nt5el, Nt5m, Ntan1, Ntaq1, Nthl1, Ntm, Ntmt1, Ntn3, Ntpcr, Ntrk1, Ntrk3, Ntsr2, Nuak1, Nuak2,
Nub1, Nubp1, Nubp2, Nubpl, Nucb1, Nucb2, Nucks1, Nucleolin, Nudcd1, Nudcd2, Nudcd3, Nudt1, Nudt12, Nudt13, Nudt14, Nudt16, Nudt16l1, Nudt17, Nudt18, Nudt19, Nudt2, Nudt21, Nudt22, Nudt3, Nudt4,
Nudt5, Nudt6, Nudt7, Nudt8, Nudt9, Nuf2, Nufip1, Nufip2, Numb, Numbl, Nup107, Nup133, Nup153, Nup155, Nup188, Nup205, Nup210, Nup214, Nup35, Nup37, Nup42, Nup43, Nup50, Nup54, Nup58,
Nup62cl, Nup85, Nup88, Nup93, Nupr1, Nupr2, Nus1, Nusap1, Nutf2, Nvl, Nxf1, Nxn, Nxpe3, Nxph3, Nxt2, Nyap1, Nyap2, Nynrin, Oacyl, Oaf, Oard1, Oasl1, Oasl2, Oat, Oaz1,
Oaz2, Obi1, Obp2a, Obscn, Obsl1, Oc90, Oca2, Ocel1, Ociad1, Ociad2, Ocln, Odad1, Odad3, Odad4, Odc1, Odf2, Odf2l, Odr4, Ofd1, Oga, Ogdh, Ogdhl, Ogfod1, Ogfod2, Ogfod3,
Ogfr, Ogfrl1, Ogg1, Ogt, Oip5, Ola1, Olfm3, Olfml1, Olfml2b, Olig1, Oma1, Omp, Onecut1, Onecut2, Opa1, Opa3, Opcml, Ophn1, Oplah, Opn1sw, Opn3, Oprk1, Oprm1, Optc, Optn,
Or10ad1c, Or10ak16, Or10g7, Or13l2, Or1i2, Or2b28, Or2h2b, Or2r3, Or2t47, Or4b1b, Or52n4, Or5au1, Or6b1, Or6d12, Orai1, Orai2, Orai3, Orc2, Orc3, Orc4, Orc5, Orc6, Orm1, Orm2, Ormdl1,
Ormdl2, Ormdl3, Os9, Osbp, Osbp2, Osbpl10, Osbpl1a, Osbpl2, Osbpl3, Osbpl5, Osbpl6, Osbpl7, Osbpl8, Osbpl9, Oscp1, Oser1, Osgep, Osgepl1, Osgin1, Osgin2, Osmr, Osr2, Ost4, Ostc, Ostf1,
Ostm1, Otop2, Otos, Otub1, Otub2, Otud1, Otud3, Otud4, Otud5, Otud6b, Otud7b, Otulin, Otulinl, Ovca2, Oxa1l, Oxct1, Oxld1, Oxnad1, Oxr1, Oxsm, Oxsr1, P2rx4, P2rx5, P2rx6, P2rx7,
P2ry1, P2ry14, P2ry2, P2ry6, P3h1, P3h2, P3h4, P3r3urf, P4ha1, P4ha2, P4ha3, P4hb, P4htm, Pa2g4, Pabir1, Pabir2, Pabpc1, Pabpc1l, Pabpc4, Pabpn1, Pacc1, Pacrg, Pacrgl, Pacs1, Pacs2,
Pacsin2, Pacsin3, Padi3, Padi4, Paf1, Pafah1b1, Pafah1b3, Pafah2, Pag1, Pagr1b, Pah, Paics, Paip1, Paip2, Paip2b, Pak1ip1, Pak2, Pak3, Pak4, Pak6, Pakap, Palb2, Pald1, Palld, Palm,
Palm3, Palmd, Pals1, Pals2, Pam, Pam16, Pan3, Pank1, Pank2, Pank3, Pank4, Paox, Papola, Papolg, Pappa2, Papss1, Paqr3, Paqr4, Paqr5, Paqr7, Paqr8, Paqr9, Pard3, Pard3b, Pard6a,
Pard6b, Parg, Park7, Parl, Parn, Parp10, Parp11, Parp12, Parp16, Parp2, Parp3, Parp4, Parp6, Parp8, Parp9, Parpbp, Parva, Parvg, Pask, Pate2, Patj, Patl1, Patl2, Patz1, Pawr,
Pax2, Pax5, Pax8, Pax9, Paxbp1, Paxip1, Paxx, Pbdc1, Pbld1, Pbld2, Pbrm1, Pbx1, Pbx2, Pbx3, Pbx4, Pbxip1, Pcbd1, Pcbp1, Pcbp2, Pcbp3, Pcbp4, Pcca, Pccb, Pcdh1, Pcdh10,
Pcdh15, Pcdh17, Pcdh18, Pcdh19, Pcdha4b, Pcdhb1, Pcdhga7, Pcdhgc3, Pced1a, Pcf11, Pcgf1, Pcgf2, Pcgf3, Pcgf5, Pcgf6, Pcid2, Pcif1, Pck1, Pck2, Pclaf, Pcm1, Pcmt1, Pcmtd1, Pcmtd2, Pcna,
Pcnp, Pcnt, Pcnx3, Pcnx4, Pcolce, Pcp4, Pcsk2, Pcsk4, Pcsk5, Pcsk6, Pcsk7, Pcsk9, Pctp, Pcx, Pcyox1, Pcyox1l, Pcyt1a, Pcyt2, Pdap1, Pdcd10, Pdcd11, Pdcd2, Pdcd2l, Pdcd4, Pdcd6,
Pdcd6ip, Pdcd7, Pdcl, Pdcl2, Pdcl3, Pde10a, Pde12, Pde2a, Pde3b, Pde4a, Pde4c, Pde4d, Pde4dip, Pde5a, Pde6b, Pde6d, Pde7a, Pde7b, Pde8a, Pde8b, Pde9a, Pdf, Pdgfa, Pdgfc, Pdgfra,
Pdgfrl, Pdha1, Pdhb, Pdhx, Pdia3, Pdia4, Pdia5, Pdia6, Pdik1l, Pdk1, Pdk2, Pdk3, Pdk4, Pdlim1, Pdlim2, Pdlim5, Pdlim7, Pdp1, Pdp2, Pdpk1, Pdpr, Pdrg1, Pds5a, Pds5b, Pdss1,
Pdss2, Pdxdc1, Pdxk, Pdxp, Pdzd11, Pdzd2, Pdzd7, Pdzk1ip1, Pdzrn3, Pea15a, Peak1, Pebp1, Pecr, Peds1, Pef1, Peg10, Peli1, Pelo, Pelp1, Pemt, Pepd, Per1, Per2, Per3, Perp,
Pes1, Pet100, Pet117, Pex1, Pex10, Pex11a, Pex11b, Pex11g, Pex12, Pex13, Pex16, Pex19, Pex26, Pex3, Pex5, Pex5l, Pex6, Pfas, Pfdn2, Pfdn4, Pfdn5, Pfdn6, Pfkfb1, Pfkfb2, Pfkfb3,
Pfkfb4, Pfkl, Pfkm, Pfkp, Pfn1, Pfn2, Pfn4, Pgam1, Pgam5, Pgap1, Pgap2, Pgap4, Pgap6, Pgbd5, Pgd, Pgghg, Pggt1b, Pgk1, Pgls, Pglyrp2, Pgm1, Pgm2, Pgm2l1, Pgm3, Pgp,
Pgpep1, Pgpep1l, Pgrmc2, Pgs1, Phactr1, Phactr4, Phax, Phb1, Phb2, Phc2, Phc3, Pheta1, Pheta2, Phf1, Phf10, Phf12, Phf13, Phf14, Phf19, Phf20, Phf20l1, Phf21a, Phf21b, Phf23, Phf24,
Phf3, Phf5a, Phf6, Phf7, Phf8, Phip, Phka1, Phka2, Phkg2, Phlda1, Phlda2, Phlda3, Phldb1, Phldb2, Phldb3, Phlpp1, Phlpp2, Phospho1, Phospho2, Phpt1, Phrf1, Phtf1, Phtf2, Phyh, Phyhd1,
Phyhipl, Phykpl, Pi16, Pi4k2a, Pi4k2b, Pi4ka, Pi4kb, Pias1, Pias2, Pias3, Pias4, Pibf1, Picalm, Pick1, Pid1, Pidd1, Pierce2, Piezo1, Pigb, Pigc, Pigf, Pigg, Pigh, Pigl, Pigm,
Pign, Pigo, Pigp, Pigq, Pigr, Pigs, Pigt, Pigu, Pigw, Pigx, Pigyl, Pigz, Pih1d1, Pih1d2, Pik3ap1, Pik3c2a, Pik3c2g, Pik3c3, Pik3ca, Pik3cb, Pik3cd, Pik3cg, Pik3ip1, Pik3r1, Pik3r2,
Pik3r3, Pik3r4, Pikfyve, Pim2, Pim3, Pin1, Pink1, Pinlyp, Pinx1, Pip4k2b, Pip4k2c, Pip4p1, Pip4p2, Pip5k1a, Pip5k1c, Pipox, Pir, Pisd, Pithd1, Pitpna, Pitpnb, Pitpnc1, Pitpnm1, Pitpnm2, Pitpnm3,
Pitrm1, Pitx2, Pitx3, Piwil4, Pjvk, Pkd1, Pkd2l1, Pkd2l2, Pkdcc, Pkhd1, Pkia, Pkib, Pkig, Pklr, Pkm, Pkmyt1, Pkn1, Pkn2, Pkn3, Pknox1, Pknox2, Pkp2, Pkp4, Pla1a, Pla2g12a,
Pla2g12b, Pla2g15, Pla2g2c, Pla2g2e, Pla2g4f, Pla2g5, Pla2g6, Pla2g7, Pla2r1, Plaa, Plaat5, Plag1, Plagl1, Plagl2, Plau, Plaur, Plbd1, Plbd2, Plcb1, Plcb2, Plcb4, Plcd3, Plce1, Plcg1, Plcg2,
Plcl2, Plcxd1, Plcxd2, Pld3, Pld6, Plec, Plek, Plek2, Plekha1, Plekha2, Plekha3, Plekha4, Plekha6, Plekha7, Plekha8, Plekhb1, Plekhb2, Plekhf1, Plekhf2, Plekhg1, Plekhg2, Plekhg3, Plekhg4, Plekhg5, Plekhg6,
Plekhh3, Plekhj1, Plekhm1, Plekhm2, Plekhm3, Plekho1, Plekho2, Plet1, Plg, Plgrkt, Plin2, Plin3, Plin4, Plin5, Plk1, Plk2, Plk3, Plk5, Plod3, Plpbp, Plpp2, Plpp3, Plpp5, Plpp6, Plpp7,
Plppr2, Plppr3, Plrg1, Pls1, Pls3, Plscr1, Plscr2, Plscr3, Plscr4, Pltp, Plxna1, Plxna2, Plxna3, Plxnb1, Plxnc1, Plxnd1, Pm20d1, Pm20d2, Pmepa1, Pmf1, Pmm1, Pmm2, Pmp22, Pmpca, Pmpcb,
Pms1, Pms2, Pmvk, Pnisr, Pnkd, Pnldc1, Pnma2, Pnn, Pno1, Pnp, Pnpla2, Pnpla3, Pnpla6, Pnpla7, Pnpla8, Pnpo, Pnpt1, Pnrc1, Pnrc2, Poc1a, Poc1b, Poc5, Podn, Podnl1, Podxl,
Podxl2, Pofut1, Pofut2, Pofut4, Pogk, Poglut1, Poglut2, Pogz, Pola1, Pola2, Polb, Pold1, Pold2, Pold3, Pold4, Poldip2, Poldip3, Pole, Pole3, Pole4, Polg, Polg2, Polh, Poli, Polk,
Polm, Poln, Polq, Polr1a, Polr1b, Polr1c, Polr1d, Polr1e, Polr1f, Polr1g, Polr1h, Polr1has, Polr2a, Polr2b, Polr2d, Polr2e, Polr2f, Polr2g, Polr2h, Polr2i, Polr2j, Polr2k, Polr2l, Polr2m, Polr3a,
Polr3b, Polr3c, Polr3d, Polr3e, Polr3f, Polr3g, Polr3gl, Polr3h, Polr3k, Polrmt, Pom121, Pomgnt1, Pomgnt2, Pomk, Pomp, Pomt1, Pomt2, Pon1, Pon2, Pon3, Pop1, Pop4, Pop5, Pop7, Por,
Pot1a, Pot1b, Pou2f1, Pou4f1, Pou6f1, Ppa1, Ppan, Ppara, Ppard, Ppargc1a, Ppargc1b, Ppat, Ppcdc, Ppcs, Ppdpf, Ppfia1, Ppfia3, Ppfia4, Ppfibp1, Pphln1, Ppia, Ppib, Ppid, Ppie, Ppif,
Ppig, Ppih, Ppil1, Ppil3, Ppil6, Ppip5k1, Ppip5k2, Ppl, Ppm1a, Ppm1b, Ppm1d, Ppm1f, Ppm1g, Ppm1h, Ppm1j, Ppm1k, Ppm1l, Ppm1m, Ppme1, Ppox, Ppp1ca, Ppp1cb, Ppp1cc, Ppp1r10, Ppp1r11,
Ppp1r12b, Ppp1r13b, Ppp1r13l, Ppp1r14a, Ppp1r14b, Ppp1r15a, Ppp1r15b, Ppp1r16a, Ppp1r18, Ppp1r1b, Ppp1r2, Ppp1r21, Ppp1r35, Ppp1r37, Ppp1r3b, Ppp1r3c, Ppp1r3e, Ppp1r3f, Ppp1r7, Ppp1r8, Ppp1r9a, Ppp1r9b, Ppp2ca, Ppp2cb, Ppp2r1a,
Ppp2r1b, Ppp2r2d, Ppp2r3a, Ppp2r3c, Ppp2r3d, Ppp2r5a, Ppp2r5b, Ppp2r5d, Ppp2r5e, Ppp3ca, Ppp3cb, Ppp3r1, Ppp4c, Ppp4r1, Ppp4r2, Ppp4r3a, Ppp4r3b, Ppp4r4, Ppp5c, Ppp6c, Ppp6r1, Ppp6r2, Ppp6r3, Pprc1, Ppt1,
Ppt2, Pptc7, Ppwd1, Pqbp1, Pradc1, Prag1, Pramel12, Pramel51, Prc1, Prcc, Prcd, Prcp, Prdm1, Prdm10, Prdm11, Prdm14, Prdm15, Prdm2, Prdm4, Prdm5, Prdm8, Prdm9, Prdx1, Prdx2, Prdx3,
Prdx4, Prdx5, Prdx6, Preb, Prelid1, Prelid2, Prelid3a, Prelid3b, Prep, Prepl, Prex2, Prg4, Prickle1, Prickle2, Prickle3, Prickle4, Prim1, Primpol, Prkaa1, Prkaa2, Prkab1, Prkab2, Prkaca, Prkacb, Prkag1,
Prkag2, Prkag3, Prkar1a, Prkar1b, Prkar2a, Prkar2b, Prkca, Prkcd, Prkce, Prkci, Prkcsh, Prkcz, Prkd2, Prkd3, Prkdc, Prkg2, Prkn, Prkra, Prkrip1, Prkx, Prl3a1, Prl3c1, Prlr, Prm3, Prmt2,
Prmt3, Prmt5, Prmt7, Prmt9, Prn, Prnp, Prob1, Proc, Proca1, Procr, Prodh, Prodh2, Prok2, Prom1, Prorp, Prorsd1, Proser1, Proser2, Proz, Prpf18, Prpf19, Prpf3, Prpf31, Prpf38a, Prpf38b,
Prpf39, Prpf4, Prpf40a, Prpf40b, Prpf4b, Prpf6, Prps1l3, Prpsap1, Prpsap2, Prr12, Prr13, Prr14, Prr14l, Prr18, Prr19, Prr3, Prr5l, Prrc1, Prrc2a, Prrc2b, Prrc2c, Prrg2, Prrg4, Prrt1b, Prss16,
Prss36, Prss46, Prss47, Prss48, Prss50, Prss51, Prss55, Prss57, Prss8, Prtn3, Prune2, Prx, Prxl2a, Prxl2b, Prxl2c, Psap, Psat1, Psd4, Psen1, Psen2, Psenen, Psip1, Pskh1, Psma1, Psma2,
Psma4, Psma5, Psma6, Psma7, Psma8, Psmb1, Psmb10, Psmb2, Psmb3, Psmb5, Psmb6, Psmb9, Psmc2, Psmc3, Psmc3ip, Psmc4, Psmc5, Psmc6, Psmd1, Psmd11, Psmd12, Psmd13, Psmd14, Psmd2, Psmd3,
Psmd4, Psmd5, Psmd6, Psmd7, Psmd8, Psmd9, Psme1, Psme2, Psme3, Psme3ip1, Psme4, Psmf1, Psmg1, Psmg2, Psmg3, Psmg4, Pspc1, Psph, Psrc1, Pstk, Pstpip2, Ptafr, Ptbp1, Ptbp2, Ptbp3,
Ptcd1, Ptcd2, Ptcd3, Ptch1, Ptch2, Ptdss1, Ptdss2, Pten, Pter, Ptger4, Ptges, Ptges2, Ptges3, Ptges3l, Ptgfr, Ptgfrn, Ptgr2, Ptgr3, Ptgs2, Ptk2, Ptk2b, Ptma, Ptms, Ptov1, Ptp4a1,
Ptp4a2, Ptp4a3, Ptpa, Ptpdc1, Ptpn1, Ptpn11, Ptpn12, Ptpn13, Ptpn2, Ptpn21, Ptpn22, Ptpn23, Ptpn3, Ptpn4, Ptpn6, Ptpra, Ptprd, Ptprg, Ptprj, Ptprk, Ptprm, Ptprn, Ptprn2, Ptprr, Ptprs,
Ptrh1, Ptrh2, Ptrhd1, Pts, Pttg1, Pttg1ip, Puf60, Pum1, Pum2, Pum3, Pura, Purb, Purg, Pus1, Pus10, Pus3, Pus7, Pus7l, Pusl1, Pvr, Pwp1, Pwp2, Pwwp2a, Pwwp2b, Pwwp3a,
Pwwp3b, Pxdc1, Pxk, Pxmp2, Pxmp4, Pxn, Pxylp1, Pycard, Pycr1, Pycr2, Pygb, Pygl, Pygo2, Pym1, Pyroxd1, Pyroxd2, Pyurf, Pyy, Pzp2, Qars1, Qdpr, Qki, Qng1, Qpctl, Qprt,
Qrich1, Qser1, Qsox1, Qsox2, Qtgal, Qtman, Qtrt1, Qtrt2, R3hcc1, R3hcc1l, R3hdm1, R3hdm2, R3hdm4, Rab10, Rab11a, Rab11fip1, Rab11fip2, Rab11fip3, Rab11fip4, Rab12, Rab13, Rab14, Rab17, Rab18, Rab1a,
Rab1b, Rab20, Rab21, Rab22a, Rab23, Rab24, Rab26, Rab28, Rab29, Rab2a, Rab2b, Rab30, Rab31, Rab32, Rab33b, Rab34, Rab35, Rab36, Rab37, Rab3a, Rab3c, Rab3d, Rab3gap1, Rab3gap2, Rab3il1,
Rab40b, Rab40c, Rab42, Rab43, Rab44, Rab4a, Rab4b, Rab5a, Rab5b, Rab5c, Rab5if, Rab6a, Rab7, Rab7b, Rab8a, Rab8b, Rabep1, Rabep2, Rabepk, Rabgap1, Rabgap1l, Rabgef1, Rabggta, Rabggtb, Rabif,
Rabl2, Rabl3, Rabl6, Rac1, Rad1, Rad17, Rad18, Rad23a, Rad23b, Rad50, Rad51ap1, Rad51ap2, Rad51b, Rad51c, Rad52, Rad54b, Rad54l2, Rad9a, Rad9b, Radil, Rae1, Raet1d, Raet1e, Raf1, Rag2,
Rai1, Rai14, Rai2, Rala, Ralb, Ralbp1, Ralgapa1, Ralgapa2, Ralgapb, Ralgds, Ralgps1, Ralgps2, Raly, Ramac, Ramacl, Ramp1, Ramp2, Ramp3, Ran, Ranbp1, Ranbp10, Ranbp17, Ranbp2, Ranbp3, Ranbp3l,
Ranbp6, Rangap1, Rangrf, Rap1a, Rap1b, Rap1gap, Rap1gds1, Rap2a, Rapgef1, Rapgef2, Rapgef3, Rapgef4, Rapgef6, Rapgefl1, Raph1, Rara, Rarb, Rarg, Rarres1, Rarres2, Rars1, Rars2, Rasa1, Rasa2, Rasa3,
Rasa4, Rasal1, Rasal2, Rasal3, Rasd2, Rasgef1b, Rasgef1c, Rasgrf1, Rasgrf2, Rasgrp1, Rasgrp2, Rasgrp3, Rasl10b, Rasl11a, Rasl11b, Rasl2-9, Rassf1, Rassf3, Rassf4, Rassf5, Rassf6, Rassf7, Rassf8, Raver1, Rb1,
Rb1cc1, Rbak, Rbbp4, Rbbp5, Rbbp6, Rbbp7, Rbbp9, Rbck1, Rbfa, Rbfox2, Rbis, Rbks, Rbl1, Rbl2, Rbm12b2, Rbm14, Rbm15, Rbm15b, Rbm17, Rbm18, Rbm19, Rbm22, Rbm25, Rbm26, Rbm27,
Rbm3, Rbm33, Rbm34, Rbm38, Rbm39, Rbm4, Rbm42, Rbm43, Rbm45, Rbm46, Rbm47, Rbm48, Rbm4b, Rbm5, Rbm6, Rbm7, Rbm8a, Rbms1, Rbms3, Rbmxl1, Rbmxl2, Rbp4, Rbp7, Rbpj, Rbpjl,
Rbpms, Rbpms2, Rbsn, Rbx1, Rc3h1, Rc3h2, Rcan1, Rcan3, Rcbtb1, Rcbtb2, Rcc1, Rcc1l, Rcc2, Rccd1, Rce1, Rchy1, Rcl1, Rcn2, Rcor1, Rcor2, Rcor3, Rdh1, Rdh10, Rdh11, Rdh13,
Rdh14, Rdh16, Rdh16f1, Rdh5, Rdh7, Rdh9, Rdm1, Rdx, Rec114, Reck, Recql, Recql4, Recql5, Reep3, Reep4, Reep6, Reg2, Rela, Relb, Relch, Rell1, Rell2, Reln, Relt, Repin1,
Reps1, Rer1, Rere, Resf1, Rest, Retreg1, Retreg2, Retreg3, Retsat, Rev1, Rev3l, Rex1bd, Rexo1, Rexo2, Rexo4, Rexo5, Rfc1, Rfc2, Rfc3, Rfc4, Rfc5, Rfesd, Rffl, Rfk, Rflnb,
Rfng, Rfwd3, Rfx1, Rfx2, Rfx3, Rfx5, Rfx7, Rfxank, Rfxap, Rgcc, Rgl1, Rgl2, Rgma, Rgn, Rgp1, Rgs10, Rgs12, Rgs14, Rgs16, Rgs19, Rgs2, Rgs20, Rgs3, Rgs7, Rgs7bp,
Rgs9, Rgs9bp, Rhbdd1, Rhbdd2, Rhbdd3, Rhbdf1, Rhbdl1, Rhbg, Rheb, Rhebl1, Rhno1, Rho, Rhoa, Rhob, Rhobtb1, Rhobtb2, Rhobtb3, Rhoc, Rhod, Rhof, Rhog, Rhoh, Rhoj, Rhoq, Rhot1,
Rhot2, Rhpn2, Ribc1, Ribc2, Ric1, Ric3, Ric8a, Ric8b, Rictor, Rida, Rif1, Rigi, Rilp, Rilpl1, Rilpl2, Rimkla, Rims2, Rin2, Rin3, Rint1, Riok1, Riok2, Riok3, Riox2, Ripk1,
Ripk2, Ripk3, Ripk4, Ripor1, Ripor2, Ripply1, Ripply3, Rit1, Rita1, Rlf, Rlim, Rmc1, Rmdn1, Rmdn3, Rmi1, Rmi2, Rmnd1, Rmnd5a, Rmnd5b, Rmp64, Rnase4, Rnaseh1, Rnaseh2a, Rnaseh2b, Rnaseh2c,
Rnasek, Rnd1, Rnd2, Rnd3, Rnf10, Rnf103, Rnf11, Rnf111, Rnf112, Rnf113a1, Rnf113a2, Rnf114, Rnf115, Rnf121, Rnf123, Rnf125, Rnf126, Rnf128, Rnf13, Rnf130, Rnf135, Rnf138, Rnf139, Rnf14, Rnf141,
Rnf144b, Rnf145, Rnf146, Rnf149, Rnf150, Rnf152, Rnf157, Rnf166, Rnf167, Rnf168, Rnf170, Rnf183, Rnf185, Rnf186, Rnf187, Rnf19a, Rnf2, Rnf20, Rnf207, Rnf212, Rnf213, Rnf214, Rnf215, Rnf216, Rnf217,
Rnf220, Rnf227, Rnf24, Rnf25, Rnf26rt, Rnf31, Rnf32, Rnf34, Rnf38, Rnf39, Rnf4, Rnf40, Rnf41, Rnf43, Rnf44, Rnf5, Rnf6, Rnf7, Rnf8, Rnft1, Rnft2, Rngtt, Rnh1, Rnls, Rnmt,
Rnpc3, Rnpep, Rnpepl1, Rnps1, Ro60, Robo2, Rock1, Rock2, Rogdi, Rom1, Romo1, Ropn1l, Rorc, Rp1l1, Rp2, Rp9, Rpa1, Rpa3, Rpain, Rpap2, Rpap3, Rpe, Rpf1, Rpf2, Rpgr,
Rpgrip1l, Rpia, Rpl10, Rpl10a, Rpl11, Rpl12, Rpl13, Rpl13a, Rpl14, Rpl15, Rpl17, Rpl18, Rpl19, Rpl21, Rpl22, Rpl22l1, Rpl23, Rpl26, Rpl27, Rpl27a, Rpl28, Rpl29, Rpl3, Rpl30, Rpl31,
Rpl34, Rpl35, Rpl35a, Rpl36, Rpl36a, Rpl37, Rpl37a, Rpl38, Rpl4, Rpl41, Rpl5, Rpl6, Rpl7, Rpl7a, Rpl7l1, Rpl8, Rpl9, Rplp0, Rplp1, Rplp2, Rpn1, Rpn2, Rpp14, Rpp21, Rpp25l,
Rpp30, Rpp38, Rprd1a, Rprd1b, Rprd2, Rprm, Rps10, Rps11, Rps12, Rps13, Rps14, Rps15, Rps16, Rps17, Rps19, Rps19bp1, Rps2, Rps20, Rps21, Rps23, Rps23rg1, Rps24, Rps25, Rps27, Rps27a,
Rps27l, Rps28, Rps29, Rps3, Rps3a1, Rps4x, Rps5, Rps6, Rps6ka1, Rps6ka2, Rps6ka4, Rps6ka5, Rps6kb1, Rps6kc1, Rps7, Rps8, Rps9, Rpsa, Rptor, Rpusd1, Rpusd2, Rpusd3, Rpusd4, Rraga, Rragb,
Rragc, Rragd, Rras, Rrbp1, Rreb1, Rrh, Rrm2b, Rrn3, Rrp1, Rrp12, Rrp15, Rrp1b, Rrp36, Rrp7a, Rrp8, Rrp9, Rrs1, Rsad1, Rsad2, Rsbn1, Rsf1, Rsl1, Rsl1d1, Rsl24d1, Rsph1,
Rsph14, Rsph3a, Rsph3b, Rsph4a, Rspry1, Rsrc1, Rsrc2, Rsrp1, Rsu1, Rtbdn, Rtca, Rtcb, Rtel1, Rtf1, Rtf2, Rtkn2, Rtl8b, Rtn3, Rtn4, Rtn4ip1, Rtn4r, Rtn4rl1, Rtn4rl2, Rtp4, Rtraf,
Rttn, Rubcn, Rufy1, Rufy2, Rufy3, Rufy4, Rundc1, Rundc3a, Rundc3b, Runx3, Rusc1, Rusc2, Rusf1, Ruvbl1, Ruvbl2, Rwdd1, Rwdd2a, Rwdd2b, Rwdd3, Rwdd4a, Rxfp4, Rxra, Rxrb, Rxrg, Rxylt1,
Rybp, Ryk, Ryr1, Ryr3, S100a1, S100a13, S100a16, S100a3, S100a6, S100pbp, S1pr2, S1pr5, Saa1, Saa2, Saa4, Saal1, Sac3d1, Sack1a, Sack1b, Sack1e, Sack1f, Sack1g, Sack1h, Sacm1l, Sacs,
Sae1, Safb, Safb2, Sag, Sall4, Samd1, Samd13, Samd14, Samd15, Samd4, Samd5, Samd7, Samd8, Samhd1, Samm50, Samsn1, Samtor, Sanbr, Sap25, Sap30, Sap30bp, Sap30l, Sar1a, Sar1b, Saraf,
Sardh, Sarm1, Sarnp, Sars1, Sars2, Sart1, Sart3, Sash1, Sash3, Sass6, Sat1, Satb1, Satb2, Sav1, Saxo2, Saxo6, Saysd1, Sbds, Sbf1, Sbf2, Sbk1, Sbk2, Sbno1, Sbpl, Sc5d,
Scaf1, Scaf11, Scaf4, Scaf8, Scai, Scamp1, Scamp2, Scamp3, Scamp4, Scamp5, Scand1, Scap, Scara3, Scara5, Scarb1, Scarb2, Sccpdh, Scd1, Scfd1, Scfd2, Scg2, Scg3, Scgb1b30, Scgb1c1, Sclt1,
Scly, Scmh1, Scn4a, Scn5a, Scn8a, Sco1, Sco2, Scoc, Scp2, Scpep1, Scrib, Scrn2, Scrn3, Scrt2, Sct, Scube1, Scyl1, Scyl2, Scyl3, Sdad1, Sdc1, Sdc2, Sdc3, Sdc4, Sdcbp,
Sdccag8, Sde2, Sdf2, Sdf2l1, Sdf4, Sdha, Sdhaf2, Sdhaf3, Sdhaf4, Sdhb, Sdhc, Sdhd, Sdk1, Sdk2, Sdr9c7, Sds, Sdsl, Sebox, Sec11a, Sec11c, Sec13, Sec14l2, Sec14l4, Sec14l5, Sec16a,
Sec16b, Sec22a, Sec22b, Sec22c, Sec23a, Sec23b, Sec23ip, Sec24a, Sec24b, Sec24c, Sec24d, Sec31a, Sec61a1, Sec61a2, Sec61b, Sec61g, Sec62, Sec63, Secisbp2, Secisbp2l, Sectm1b, Seh1l, Sel1l, Sel1l3, Selenbp1,
Selenbp2, Selenof, Selenoh, Selenoi, Selenok, Selenom, Selenoo, Selenop, Selenos, Selenot, Selenov, Selenow, Sell, Selplg, Sem1, Sema3a, Sema3b, Sema3c, Sema3e, Sema3f, Sema4a, Sema4b, Sema4c, Sema4d, Sema4f,
Sema4g, Sema5b, Sema6a, Sema6b, Sema6c, Sema7a, Senp1, Senp2, Senp3, Senp5, Senp6, Senp8, Sephs1, Sephs2, Sepsecs, Septin1, Septin10, Septin11, Septin14, Septin2, Septin3, Septin4, Septin7, Septin9, Serac1,
Serbp1, Serf1, Serf2, Sergef, Serinc1, Serinc3, Serinc4, Serinc5, Serp1, Serpina10, Serpina11, Serpina1a, Serpina1b, Serpina1c, Serpina1d, Serpina1e, Serpina3n, Serpina5, Serpina6, Serpinb5, Serpinb6a, Serpinb9, Serpinc1, Serpind1, Serpine1,
Serpine2, Serpinf1, Serpinf2, Serping1, Serpinh1, Serpini1, Sertad1, Sertad2, Sertad3, Sertad4, Sesn1, Sesn3, Sestd1, Set, Setd1a, Setd1b, Setd2, Setd3, Setd5, Setd6, Setd7, Setdb2, Setx, Sez6, Sez6l2,
Sf1, Sf3a1, Sf3a2, Sf3a3, Sf3b1, Sf3b2, Sf3b4, Sf3b6, Sfi1, Sfmbt1, Sfpq, Sfr1, Sfrp2, Sfrp4, Sfswap, Sft2d1, Sft2d2, Sfxn1, Sfxn2, Sfxn3, Sfxn4, Sfxn5, Sgcb, Sgce, Sgcg
